JUN (Homo sapiens): relations recorded in curated interaction databases (part 2 of 3)

JUN interacts with H2AC7 (IntAct) [PMID 25609649]; H2AC8 (IntAct) [PMID 25609649]; H2AZ2 (IntAct) [PMID 25609649]; H2BC1 (IntAct) [PMID 25609649]; H2BC10 (IntAct) [PMID 25609649]; H2BC11 (BIND) [PMID 15546613]; H2BC13 (BIND) [PMID 15546613]; H2BC20P (IntAct) [PMID 25609649]; H2BC3 (IntAct) [PMID 25609649]; H2BC4 (IntAct) [PMID 25609649]; H2BC6 (IntAct) [PMID 25609649]; H2BC7 (IntAct) [PMID 25609649]; H2BC8 (IntAct) [PMID 25609649]; H3-4 (IntAct) [PMID 25609649]; H4C1 (IntAct/BioGRID) [PMID 25609649, 30804502]; H4C11 (IntAct/BioGRID) [PMID 25609649, 30804502]; H4C12 (IntAct/BioGRID) [PMID 25609649, 30804502]; H4C13 (IntAct/BioGRID) [PMID 25609649, 30804502]; H4C14 (IntAct/BioGRID) [PMID 25609649, 30804502]; H4C15 (IntAct/BioGRID) [PMID 25609649, 30804502]; H4C16 (IntAct/BioGRID) [PMID 25609649, 30804502]; H4C2 (IntAct/BioGRID) [PMID 25609649, 30804502]; H4C3 (IntAct/BioGRID) [PMID 25609649, 30804502]; H4C4 (IntAct/BioGRID) [PMID 25609649, 30804502]; H4C5 (IntAct/BioGRID) [PMID 25609649, 30804502].
JUN interacts with H4C6 (IntAct/BioGRID) [PMID 25609649, 30804502]; H4C8 (IntAct/BioGRID) [PMID 25609649, 30804502]; H4C9 (IntAct/BioGRID) [PMID 25609649, 30804502]; HACD3 (IntAct) [PMID 25609649]; HADHA (IntAct) [PMID 25609649]; HADHB (IntAct) [PMID 25609649]; HAT1 (IntAct) [PMID 25609649]; HAUS6 (IntAct/BioGRID) [PMID 27173435]; HAVCR1 (BIND) [PMID 15546613]; HBB (BIND) [PMID 15546613, 15806162]; HBE1 (BIND) [PMID 15546613, 15806162]; HCFC1 (IntAct/HPRD) [PMID 1448082, 25609649]; HDAC1 (IntAct/BioGRID) [PMID 17056544, 25609649]; HDAC2 (IntAct) [PMID 25609649]; HDAC3 (BIND/BioGRID/HPRD) [PMID 12853483, 15546613]; HDAC7 (BIND) [PMID 15546613]; HDAC9 (BioGRID) [PMID 16611996]; HDGF (IntAct/BioGRID) [PMID 21988832, 34959221]; HDLBP (IntAct) [PMID 25609649]; HEATR1 (IntAct) [PMID 25609649]; HEATR3 (IntAct) [PMID 25609649]; HERC1 (IntAct) [PMID 20195357]; HERC5 (IntAct) [PMID 25609649]; HERPUD1 (BIND) [PMID 15546613]; HESX1 (BIND) [PMID 15546613].
JUN interacts with HEY1 (BIND) [PMID 15546613]; HHEX (HPRD) [PMID 11551904]; HIC2 (IntAct) [PMID 25609649]; HIF1A (BIND/BioGRID/HPRD) [PMID 11739718, 15546613, 19738058, 25879517]; HIPK2 (BIND) [PMID 15546613]; HIRA (BioGRID) [PMID 23602572]; HIVEP3 (IntAct) [PMID 14707112]; HK1 (IntAct) [PMID 19608687]; HLA-A (BIND) [PMID 15546613]; HLF (BIND/IntAct) [PMID 12805554, 23661758]; HMGA1 (BioGRID/HPRD) [PMID 10357819, 10428834]; HMGB3 (BIND) [PMID 15546613]; HMMR (IntAct) [PMID 25609649]; HMOX1 (BIND) [PMID 15546613]; HNF4A (BIND) [PMID 14988562]; HNRNPA0 (IntAct) [PMID 25609649]; HNRNPA1 (IntAct) [PMID 25609649]; HNRNPA1L2 (IntAct) [PMID 25609649]; HNRNPA2B1 (IntAct) [PMID 25609649]; HNRNPA3 (IntAct) [PMID 25609649]; HNRNPAB (IntAct) [PMID 25609649]; HNRNPC (IntAct) [PMID 25609649]; HNRNPCL1 (IntAct) [PMID 25609649]; HNRNPD (IntAct) [PMID 25609649]; HNRNPDL (IntAct) [PMID 25609649].
JUN interacts with HNRNPF (IntAct) [PMID 25609649]; HNRNPH1 (IntAct) [PMID 25609649]; HNRNPH2 (IntAct) [PMID 25609649]; HNRNPH3 (IntAct) [PMID 25609649]; HNRNPK (IntAct) [PMID 25609649]; HNRNPL (IntAct) [PMID 25609649]; HNRNPM (IntAct/BioGRID/HPRD) [PMID 11823437, 25609649]; HNRNPR (IntAct) [PMID 25609649]; HNRNPU (IntAct) [PMID 25609649]; HNRNPUL1 (IntAct) [PMID 25609649]; HNRNPUL2 (IntAct) [PMID 25609649]; HOOK2 (IntAct) [PMID 20195357]; HOXA1 (BIND) [PMID 15546613]; HOXA10 (BIND) [PMID 15546613]; HOXA11 (BIND) [PMID 15546613]; HOXA13 (BIND) [PMID 15546613]; HOXA3 (BIND) [PMID 15546613]; HOXA5 (BIND) [PMID 15546613]; HOXA6 (BIND) [PMID 15546613]; HOXA7 (BIND) [PMID 15546613]; HOXA9 (BIND/HPRD) [PMID 11551904, 15546613]; HOXB9 (IntAct/BioGRID) [PMID 25609649]; HOXC10 (BIND) [PMID 15546613]; HOXC13 (IntAct) [PMID 25609649]; HOXC8 (BIND/HPRD) [PMID 11551904, 15546613].
JUN interacts with HOXD13 (IntAct/BioGRID) [PMID 25609649]; HP1BP3 (IntAct) [PMID 25609649]; HPRT1 (IntAct) [PMID 25609649]; HPSE2 (BIND) [PMID 15546613, 16007074]; HRAS (IntAct) [PMID 25609649]; HS6ST3 (BIND) [PMID 15546613]; HSD17B10 (IntAct) [PMID 25609649]; HSD17B11 (IntAct) [PMID 25609649]; HSD17B4 (IntAct) [PMID 25609649]; HSD17B7 (BIND) [PMID 15546613]; HSDL2 (BIND/IntAct) [PMID 15546613, 25609649]; HSP90AA1 (IntAct/BioGRID) [PMID 20195357, 20936779, 25609649]; HSP90AA2P (IntAct) [PMID 25609649]; HSP90AA5P (IntAct) [PMID 25609649]; HSP90AB1 (IntAct) [PMID 25609649]; HSP90AB2P (IntAct) [PMID 25609649]; HSP90AB3P (IntAct) [PMID 25609649]; HSP90B1 (IntAct) [PMID 25609649]; HSPA14 (IntAct) [PMID 25609649]; HSPA1A (IntAct) [PMID 25609649]; HSPA1B (IntAct) [PMID 25609649]; HSPA1L (IntAct) [PMID 25609649]; HSPA2 (IntAct) [PMID 25609649]; HSPA4 (IntAct) [PMID 25609649]; HSPA4L (IntAct) [PMID 25609649].
JUN interacts with HSPA5 (IntAct) [PMID 25609649]; HSPA6 (IntAct) [PMID 25609649]; HSPA8 (IntAct/BioGRID) [PMID 20195357, 25609649]; HSPA9 (IntAct) [PMID 25609649]; HSPD1 (IntAct) [PMID 25609649, 32814053]; HSPH1 (IntAct) [PMID 25609649]; HTR1A (BioGRID) [PMID 35199941]; HYOU1 (IntAct) [PMID 25609649]; IARS1 (IntAct/BioGRID) [PMID 25609649]; IBA57 (IntAct) [PMID 25609649]; ICAM1 (BIND) [PMID 15546613]; IDE (IntAct) [PMID 25609649]; IDH2 (IntAct) [PMID 25609649]; IDH3B (BIND/IntAct) [PMID 15546613, 25609649]; IER2 (BIND) [PMID 15546613]; IER5L (BIND) [PMID 15546613]; IFI16 (BioGRID) [PMID 31665637]; IFNW1 (BIND) [PMID 15546613]; IGF2 (BIND) [PMID 15546613, 15806162]; IGF2-AS (BIND) [PMID 15546613, 15806162]; IGF2BP1 (IntAct) [PMID 25609649]; IGF2BP2 (IntAct) [PMID 25609649]; IGF2BP3 (IntAct) [PMID 25609649]; IGF2R (IntAct) [PMID 37219487]; IGFBP2 (BIND) [PMID 15546613].
JUN interacts with IGFBP6 (BIND) [PMID 15546613]; IGHA1 (IntAct) [PMID 25609649]; IGLL5 (IntAct) [PMID 25609649]; IK (IntAct) [PMID 25609649]; IKBIP (IntAct) [PMID 25609649]; IKBKB (BioGRID) [PMID 19656241]; IKBKG (BIND) [PMID 15546613]; IL11 (BIND) [PMID 15546613]; IL1B (BIND) [PMID 15546613]; IL2 (IntAct) [PMID 20557936]; IL3 (BIND) [PMID 15546613]; IL4 (BIND) [PMID 15546613]; IL5 (BIND) [PMID 15546613]; IL9 (BIND) [PMID 15546613]; ILF2 (IntAct) [PMID 25609649]; ILF3 (IntAct) [PMID 25609649]; ILKAP (IntAct) [PMID 25609649]; IMMT (IntAct) [PMID 25609649]; IMP3 (IntAct) [PMID 25609649]; IMPDH2 (IntAct) [PMID 25609649]; INA (IntAct) [PMID 25609649]; INCENP (IntAct) [PMID 25609649]; ING1 (BIND) [PMID 15546613]; INPP5B (IntAct/BioGRID) [PMID 26496610]; INSR (BIND) [PMID 15546613].
JUN interacts with INSYN1 (BioGRID) [PMID 33961781]; IPO8 (BIND/IntAct) [PMID 15546613, 25609649]; IPO9 (IntAct) [PMID 25609649]; IQGAP1 (IntAct) [PMID 25609649]; IRAK1 (BIND/HPRD) [PMID 10346818, 15546613]; IRF1 (BIND) [PMID 15546613]; IRF3 (BIND) [PMID 15510218]; IRS4 (IntAct) [PMID 25609649]; ISG20L2 (IntAct) [PMID 25609649]; ISOC1 (IntAct) [PMID 25609649]; ITCH (BioGRID/HPRD) [PMID 16901904, 17110928, 19806201, 19818398]; ITGAX (BIND) [PMID 15546613]; ITGB3BP (BIND) [PMID 15546613]; ITPK1 (BioGRID) [PMID 12324474]; ITPR3 (BIND) [PMID 15546613]; JAG1 (BIND) [PMID 16023595]; JARID2 (BIND) [PMID 15542826]; JDP2 (IntAct/BioGRID/HPRD) [PMID 9154808, 18671972, 25609649, 35271311]; JMJD1C (BIND) [PMID 15546613, 16007074]; JPH2 (BIND) [PMID 15546613]; JUNB (BIND/IntAct/DIP/BioGRID) [PMID 15240010, 15546613, 19553068, 22308434, 25609649, 28514442 and 2 more]; JUND (BIND/IntAct/DIP/BioGRID) [PMID 12805554, 15546613, 25609649, 26258633, 35831314]; KARS1 (IntAct) [PMID 25609649]; KAT2B (BioGRID) [PMID 18443043]; KAT7 (BioGRID) [PMID 16880509].
JUN interacts with KATNAL1 (BIND) [PMID 15546613]; KCNAB1 (BIND) [PMID 15546613]; KCNAB2 (BIND) [PMID 15546613]; KCNJ12 (BIND) [PMID 15546613]; KCNJ14 (BIND) [PMID 15546613]; KDM1A (IntAct) [PMID 25609649]; KDM2B (BioGRID) [PMID 17704768]; KDM5A (BIND) [PMID 15949438]; KHDRBS1 (IntAct) [PMID 25609649]; KHSRP (BIND/IntAct/BioGRID) [PMID 15175153, 25609649]; KIF2A (IntAct) [PMID 25609649]; KIF5A (IntAct) [PMID 25609649]; KIF5B (IntAct) [PMID 25609649]; KIFAP3 (IntAct) [PMID 25609649]; KIFC1 (IntAct) [PMID 25609649]; KLF5 (BIND/BioGRID) [PMID 15546613, 19628677]; KLK3 (BIND) [PMID 15546613]; KMT2C (IntAct/BioGRID) [PMID 20936779]; KMT5C (IntAct/BioGRID) [PMID 24981860]; KPNA2 (IntAct/BioGRID) [PMID 21988832, 25609649]; KPNA4 (IntAct) [PMID 25609649]; KPNB1 (IntAct) [PMID 25609649]; KRI1 (IntAct) [PMID 25609649]; KRR1 (IntAct) [PMID 25609649]; KRT6B (BIND) [PMID 15546613].
JUN interacts with KRT8 (BIND) [PMID 15546613]; KTN1 (IntAct) [PMID 25609649]; LAMA3 (BIND) [PMID 15546613]; LAMA4 (BIND) [PMID 15546613]; LANCL1 (IntAct) [PMID 25609649]; LAP3 (IntAct) [PMID 25609649]; LAPTM4A (BIND) [PMID 15546613]; LARP1 (IntAct) [PMID 25609649]; LARP4 (IntAct) [PMID 25609649]; LARP4B (IntAct) [PMID 25609649]; LARP7 (IntAct) [PMID 25609649]; LARS1 (IntAct) [PMID 25609649]; LAS1L (BIND) [PMID 15546613]; LBR (IntAct) [PMID 25609649]; LCP1 (IntAct) [PMID 25609649]; LDHA (IntAct) [PMID 25609649]; LDHB (IntAct) [PMID 25609649]; LENG1 (BIND) [PMID 15546613]; LENG8 (BIND) [PMID 15546613]; LENG9 (BIND) [PMID 15546613]; LETM1 (IntAct) [PMID 25609649]; LETMD1 (IntAct) [PMID 25609649]; LGALS8 (BIND) [PMID 15546613]; LHX4 (BIND) [PMID 15546613]; LIG1 (BIND) [PMID 15546613].
JUN interacts with LIG3 (IntAct/BioGRID) [PMID 25609649]; LIMS1 (BIND) [PMID 15546613]; LINC02913 (BIND) [PMID 15546613]; LMNA (IntAct) [PMID 25609649]; LMNB1 (IntAct) [PMID 25609649]; LMNB2 (BIND/IntAct) [PMID 15546613, 25609649]; LMO1 (BIND) [PMID 15546613, 15806162]; LMO7 (BIND/BioGRID) [PMID 15546613, 30586711]; LONP1 (IntAct) [PMID 25609649]; LRBA (BIND) [PMID 15546613]; LRP1B (BIND) [PMID 15546613]; LRP5 (IntAct) [PMID 25609649]; LRPPRC (IntAct) [PMID 25609649]; LRRC17 (BIND) [PMID 15546613]; LRRC40 (IntAct) [PMID 25609649]; LRRC47 (IntAct) [PMID 25609649]; LRRC59 (IntAct) [PMID 25609649]; LSG1 (IntAct) [PMID 25609649]; LSM12 (IntAct) [PMID 25609649]; LSM5 (BIND) [PMID 15546613]; LTB4R2 (BIND) [PMID 15546613]; LTF (BIND) [PMID 15546613]; LUC7L (BIND/IntAct) [PMID 15546613, 25609649]; LUC7L2 (IntAct) [PMID 25609649]; LUC7L3 (IntAct) [PMID 25609649].
JUN interacts with LYAR (IntAct) [PMID 25609649]; LYZ (IntAct) [PMID 25609649]; M6PR (BioGRID) [PMID 15044437]; MACF1 (IntAct/BioGRID) [PMID 20936779]; MACROH2A1 (IntAct) [PMID 25609649]; MACROH2A2 (IntAct) [PMID 25609649]; MAF (HPRD) [PMID 8108109]; MAFB (HPRD) [PMID 12798298]; MAFF (IntAct) [PMID 25609649]; MAFG (BIND) [PMID 12805554]; MAFK (BIND) [PMID 12805554]; MAGEA12 (BIND) [PMID 15546613]; MAGEC2 (BIND) [PMID 15546613]; MAGED2 (IntAct) [PMID 25609649]; MAGT1 (IntAct) [PMID 25609649]; MAN1A2 (BIND) [PMID 15546613]; MANF (BIND) [PMID 15546613]; MAP1A (BIND/IntAct) [PMID 15546613, 15688015, 25609649]; MAP1B (IntAct) [PMID 25609649]; MAP1LC3A (IntAct) [PMID 25609649]; MAP2K4 (BioGRID) [PMID 13130464]; MAP2K7 (BioGRID) [PMID 13130464]; MAP3K1 (BIND/BioGRID) [PMID 12796506, 15546613, 26237449]; MAP3K7 (BIND) [PMID 15546613]; MAP4 (IntAct) [PMID 25609649].
JUN interacts with MAP4K2 (IntAct) [PMID 25609649]; MAP4K4 (IntAct) [PMID 25609649]; MAP7D1 (IntAct) [PMID 25609649]; MAP7D2 (IntAct) [PMID 25609649]; MAPK1 (IntAct/DIP/BioGRID) [PMID 1922387, 10419510, 11431474, 14676207, 25609649, 29225075]; MAPK10 (BIND/IntAct/DIP/BioGRID/HPRD) [PMID 1922387, 8654373, 9596579, 10101227, 12167088, 16007099 and 4 more]; MAPK11 (BIND/HPRD) [PMID 9235954]; MAPK14 (BIND/BioGRID) [PMID 9155018, 25483191]; MAPK3 (BioGRID/HPRD) [PMID 1922387, 14676207]; MAPK8 (BIND/IntAct/DIP/BioGRID/HPRD) [PMID 7527398, 8001819, 8137421, 8586671, 8621542, 8654373 and 78 more]; MAPK8IP1 (BioGRID) [PMID 16343492]; MAPK9 (BIND/IntAct/DIP/BioGRID/HPRD) [PMID 1922387, 8001819, 8654373, 8945519, 8985011, 9155018 and 17 more]; MAPKAPK3 (BIND) [PMID 15546613]; MAPKAPK5 (HPRD) [PMID 9628874]; MAPRE1 (BioGRID) [PMID 35271311]; MAPRE3 (IntAct/BioGRID) [PMID 20195357]; MARS1 (BIND/IntAct) [PMID 15546613, 25609649]; MATR3 (IntAct) [PMID 25609649]; MAX (IntAct/BioGRID) [PMID 27173435]; MAZ (IntAct/BioGRID) [PMID 19028685]; MB21D2 (IntAct) [PMID 25609649]; MBD1 (BIND) [PMID 14633992]; MBD3 (BioGRID) [PMID 21196933]; MCCC2 (IntAct) [PMID 25609649]; MCF2L (BIND) [PMID 15546613].
JUN interacts with MCL1 (BIND) [PMID 15546613]; MCM2 (IntAct) [PMID 25609649]; MCM3 (IntAct) [PMID 25609649]; MCM5 (IntAct) [PMID 25609649]; MCM7 (IntAct) [PMID 25609649]; MCTS1 (IntAct) [PMID 25609649]; MDC1 (IntAct) [PMID 25609649]; MDFI (BIND) [PMID 15546613]; MDFIC (BIND) [PMID 15546613]; MDH1 (IntAct) [PMID 25609649]; MDH2 (BIND/IntAct) [PMID 15546613, 25609649]; MDM2 (BIND/IntAct/BioGRID) [PMID 15546613, 20195357]; ME1 (BIND) [PMID 15546613]; MECOM (IntAct/DIP/BioGRID) [PMID 22308434, 23858473]; MECP2 (BIND/IntAct) [PMID 14633992, 15546613, 25609649]; MED13 (BIND) [PMID 15546613]; MED6 (BIND) [PMID 15808511]; MEF2A (IntAct/BioGRID) [PMID 25609649]; MEF2C (IntAct) [PMID 25609649]; MEF2D (IntAct/BioGRID) [PMID 25609649]; MEIS1 (BIND) [PMID 15546613]; MELK (BIND) [PMID 15546613]; MEN1 (BIND) [PMID 15546613, 15806162]; MEPCE (BioGRID) [PMID 24981860]; MET (BIND) [PMID 15546613].
JUN interacts with METAP2 (BIND) [PMID 15546613]; METTL17 (BioGRID) [PMID 24981860]; METTL2B (BIND) [PMID 15546613]; MFAP1 (BIND/IntAct) [PMID 15546613, 15688015, 25609649]; MFGE8 (BIND) [PMID 15546613, 15688015]; MGAT2 (BIND) [PMID 15546613]; MGST2 (IntAct) [PMID 25609649]; MICU2 (IntAct) [PMID 25609649]; MIF (BioGRID) [PMID 35271311]; MIGA2 (BIND) [PMID 15546613]; MINDY3 (BIND) [PMID 15546613, 16007074]; MIR17HG (BIND) [PMID 15546613]; MKI67 (BIND/IntAct) [PMID 15546613, 16007074, 25609649]; MKRN2 (BIND) [PMID 15546613]; MLH1 (BIND) [PMID 15546613]; MLLT6 (IntAct/BioGRID) [PMID 28514442, 33961781]; MME (BIND) [PMID 15546613]; MMP1 (BIND) [PMID 15546613, 15806162]; MMP14 (BIND) [PMID 15546613]; MMP2 (BIND) [PMID 15546613]; MOGS (IntAct) [PMID 25609649]; MOK (HPRD) [PMID 10421840]; MORC2 (BIND) [PMID 15546613]; MOV10 (IntAct) [PMID 25609649]; MPG (BIND/IntAct) [PMID 15546613, 25609649].
JUN interacts with MPP1 (IntAct) [PMID 25609649]; MPV17 (BIND) [PMID 15546613]; MRE11 (IntAct) [PMID 25609649]; MRFAP1L1 (BioGRID) [PMID 33961781]; MRI1 (IntAct) [PMID 25609649]; MRPL1 (IntAct) [PMID 25609649]; MRPL15 (IntAct) [PMID 25609649]; MRPL18 (IntAct) [PMID 25609649]; MRPL19 (IntAct) [PMID 25609649]; MRPL2 (IntAct) [PMID 25609649]; MRPL22 (IntAct) [PMID 25609649]; MRPL23 (BIND) [PMID 15546613, 15806162]; MRPL32 (IntAct) [PMID 25609649]; MRPL37 (IntAct) [PMID 25609649]; MRPL38 (IntAct) [PMID 25609649]; MRPL39 (IntAct) [PMID 25609649]; MRPL4 (IntAct) [PMID 25609649]; MRPL40 (IntAct) [PMID 25609649]; MRPL46 (IntAct) [PMID 25609649]; MRPL58 (IntAct) [PMID 25609649]; MRPS11 (IntAct) [PMID 25609649]; MRPS14 (IntAct) [PMID 25609649]; MRPS15 (IntAct) [PMID 25609649]; MRPS18A (IntAct) [PMID 25609649]; MRPS18B (IntAct) [PMID 25609649].
JUN interacts with MRPS2 (IntAct) [PMID 25609649]; MRPS22 (IntAct) [PMID 25609649]; MRPS26 (IntAct) [PMID 25609649]; MRPS27 (IntAct) [PMID 25609649]; MRPS31 (IntAct) [PMID 25609649]; MRPS33 (IntAct) [PMID 25609649]; MRPS34 (IntAct) [PMID 25609649]; MRPS35 (IntAct) [PMID 25609649]; MRPS5 (IntAct) [PMID 25609649]; MRPS7 (IntAct) [PMID 25609649]; MRPS9 (IntAct) [PMID 25609649]; MRS2 (IntAct) [PMID 25609649]; MSH2 (BIND/IntAct) [PMID 15546613, 25609649]; MSH6 (BIND) [PMID 15546613]; MSI1 (IntAct) [PMID 25609649]; MSX2 (BIND) [PMID 15546613]; MT-CO2 (IntAct) [PMID 25609649]; MT2A (BIND) [PMID 15546613]; MT3 (BIND) [PMID 15546613]; MTA1 (IntAct/DIP/BioGRID) [PMID 21555589, 25609649]; MTA2 (IntAct) [PMID 25609649]; MTA3 (BioGRID) [PMID 21196933]; MTAP (BIND/IntAct) [PMID 15546613, 25609649]; MTCL2 (BioGRID) [PMID 33961781]; MTCP1 (BIND) [PMID 15546613].
JUN interacts with MTDH (IntAct/BioGRID) [PMID 25609649, 27956703]; MTHFD1 (IntAct) [PMID 25609649]; MTHFD1L (IntAct) [PMID 25609649]; MTHFR (IntAct) [PMID 25609649]; MTMR1 (BIND) [PMID 15546613]; MTO1 (BIND) [PMID 15546613]; MTPAP (IntAct) [PMID 25609649]; MTREX (IntAct) [PMID 25609649]; MTUS1 (BIND) [PMID 15546613]; MUC1 (IntAct/BioGRID) [PMID 20697347]; MVP (BIND) [PMID 15546613]; MXI1 (BIND) [PMID 15546613, 16007074]; MYADM (BIND) [PMID 15546613]; MYBBP1A (IntAct/HPRD) [PMID 8302594, 25609649]; MYBL2 (BIND) [PMID 15546613]; MYC (BIND/IntAct/BioGRID) [PMID 15546613, 20232342, 21150319]; MYCBP2 (BIND) [PMID 15546613]; MYH10 (IntAct) [PMID 25609649]; MYH11 (IntAct) [PMID 25609649]; MYH14 (IntAct) [PMID 25609649]; MYH9 (IntAct) [PMID 25609649]; MYL12A (IntAct) [PMID 25609649]; MYL6 (IntAct) [PMID 25609649]; MYL6B (IntAct) [PMID 25609649]; MYLK (IntAct) [PMID 25609649].
JUN interacts with MYO1C (IntAct) [PMID 25609649]; MYO6 (IntAct) [PMID 25609649]; MYOD1 (BioGRID/HPRD) [PMID 1310896]; MYPOP (BioGRID) [PMID 33961781]; NAA35 (BIND) [PMID 15546613]; NAA50 (IntAct) [PMID 25609649]; NAB2 (BIND) [PMID 15546613]; NACA (IntAct/BioGRID/HPRD) [PMID 9488446, 25609649]; NAP1L1 (IntAct) [PMID 25609649]; NAP1L4 (IntAct) [PMID 25609649]; NARS1 (IntAct) [PMID 25609649]; NAT10 (IntAct) [PMID 25609649]; NAT14 (IntAct/BioGRID) [PMID 21988832]; NBR1 (IntAct/BioGRID) [PMID 25609649]; NBR2 (BIND) [PMID 15546613]; NCAM1 (BIND) [PMID 15546613, 15806162]; NCBP1 (IntAct) [PMID 25609649]; NCKIPSD (IntAct/BioGRID) [PMID 28514442]; NCL (IntAct) [PMID 25609649]; NCOA1 (BioGRID/HPRD) [PMID 9642216, 10567404, 10847592]; NCOA2 (HPRD) [PMID 11477071]; NCOA3 (HPRD) [PMID 11477071]; NCOA4 (BIND) [PMID 15546613, 16007074]; NCOA6 (BioGRID) [PMID 10847592]; NCOR1 (BioGRID) [PMID 17440114].
JUN interacts with NCOR2 (BIND/BioGRID) [PMID 10777532, 15546613]; NDC80 (BIND) [PMID 15546613]; NDUFA3 (BIND) [PMID 15546613]; NDUFA6 (IntAct) [PMID 25609649]; NDUFA9 (IntAct) [PMID 25609649]; NDUFB6 (BIND) [PMID 15546613]; NDUFS3 (IntAct) [PMID 25609649]; NDUFS8 (IntAct) [PMID 25609649]; NDUFV2 (IntAct) [PMID 25609649]; NEDD4 (BioGRID) [PMID 17538020]; NEFM (IntAct) [PMID 20195357, 25609649]; NEK1 (BIND) [PMID 15546613]; NEK8 (BIND) [PMID 15546613]; NELFB (IntAct/BioGRID) [PMID 15530430, 25609649]; NEMF (IntAct) [PMID 25609649]; NEO1 (BIND) [PMID 15546613, 15688015]; NFAT5 (BioGRID) [PMID 18056707]; NFATC1 (IntAct/BioGRID) [PMID 25609649, 27637333]; NFATC2 (BIND/IntAct/DIP/BioGRID/HPRD) [PMID 8397339, 9510247, 18172215, 20557936, 25609649, 27637333]; NFATC3 (IntAct) [PMID 25609649]; NFATC4 (IntAct/BioGRID) [PMID 25609649]; NFE2L1 (BioGRID/HPRD) [PMID 9872330]; NFE2L2 (BIND/IntAct/BioGRID/HPRD) [PMID 9872330, 12805554, 20194533, 20232342, 32911434]; NFIA (IntAct) [PMID 25609649]; NFIL3 (BIND) [PMID 15546613].
JUN interacts with NFIX (IntAct/BioGRID) [PMID 25609649]; NFKB1 (BioGRID) [PMID 33572115]; NFKB2 (BIND) [PMID 15546613, 16007074]; NFKBIA (BioGRID) [PMID 33572115]; NFS1 (BIND) [PMID 15546613]; NFYA (BioGRID/HPRD) [PMID 11903046, 21565167]; NIFK (IntAct) [PMID 25609649]; NINL (BioGRID) [PMID 26485645]; NIPSNAP2 (IntAct) [PMID 25609649]; NKRF (IntAct/BioGRID) [PMID 25609649]; NKX2-5 (IntAct/BioGRID) [PMID 25609649]; NLE1 (IntAct) [PMID 25609649]; NMD3 (IntAct) [PMID 25609649]; NMT1 (IntAct) [PMID 25609649]; NOC2L (IntAct) [PMID 25609649]; NOC3L (BIND/IntAct) [PMID 15546613, 16007074, 25609649]; NOC4L (IntAct) [PMID 25609649]; NOL11 (IntAct) [PMID 25609649]; NOL6 (IntAct) [PMID 25609649]; NOLC1 (IntAct) [PMID 25609649]; NOM1 (IntAct) [PMID 25609649]; NOMO1 (IntAct) [PMID 25609649]; NONO (IntAct) [PMID 25609649]; NOP2 (IntAct) [PMID 25609649]; NOP56 (BIND/IntAct) [PMID 15546613, 25609649].
JUN interacts with NOP58 (IntAct) [PMID 25609649]; NOP9 (IntAct) [PMID 25609649]; NOSIP (IntAct) [PMID 25609649]; NPEPPS (IntAct) [PMID 25609649]; NPM1 (BIND/IntAct) [PMID 15546613, 25609649]; NPM3 (IntAct) [PMID 25609649]; NPRL3 (BIND) [PMID 15546613]; NPY (BIND) [PMID 15546613]; NR2F6 (BIND/IntAct/BioGRID) [PMID 15546613, 25609649]; NR3C1 (BioGRID/HPRD) [PMID 8733011, 14522952, 33844457]; NR5A1 (IntAct/BioGRID/HPRD) [PMID 10478848, 24635384]; NR5A2 (BIND) [PMID 15546613]; NRDC (IntAct) [PMID 25609649]; NRIP1 (BioGRID/HPRD) [PMID 12554755]; NSUN2 (IntAct) [PMID 25609649]; NSUN5 (IntAct) [PMID 25609649]; NTRK3 (HPRD) [PMID 9973222]; NTS (BIND) [PMID 15546613]; NUCB2 (BioGRID) [PMID 35271311]; NUDC (IntAct) [PMID 25609649]; NUDT16 (IntAct) [PMID 25609649]; NUDT16L1 (IntAct) [PMID 25609649]; NUDT21 (IntAct) [PMID 25609649]; NUFIP2 (BioGRID) [PMID 24981860]; NUP155 (IntAct) [PMID 25609649].
JUN interacts with NUP98 (BIND) [PMID 15546613, 15806162]; NUPR1 (BIND) [PMID 15546613]; NUSAP1 (IntAct) [PMID 25609649]; NXF1 (IntAct) [PMID 25609649]; OAT (IntAct) [PMID 25609649]; OAZ1 (BIND) [PMID 15546613]; OCA2 (BIND) [PMID 15546613, 15688015]; OIP5 (IntAct/BioGRID) [PMID 27173435]; OLA1 (IntAct) [PMID 25609649]; ORC5 (IntAct) [PMID 25609649]; OSGEPL1 (BIND) [PMID 15546613]; OSTM1 (BIND) [PMID 15546613]; P4HA2 (BIND) [PMID 15546613]; P4HB (IntAct) [PMID 25609649]; PA2G4 (IntAct) [PMID 25609649]; PABPC1 (IntAct) [PMID 25609649]; PABPC4 (IntAct) [PMID 25609649]; PABPN1 (IntAct) [PMID 25609649]; PACS1 (HPRD) [PMID 11331585]; PAGE4 (IntAct) [PMID 26242913]; PAICS (IntAct) [PMID 25609649]; PAPPA (BIND) [PMID 15546613]; PARP1 (BIND/IntAct/BioGRID) [PMID 15546613, 15808511, 24636898, 25609649, 35271311]; PARS2 (IntAct) [PMID 25609649]; PAXBP1 (IntAct) [PMID 25609649].
JUN interacts with PBDC1 (IntAct) [PMID 25609649]; PBK (BIND) [PMID 15546613]; PC (BIND) [PMID 15546613, 15806162]; PCBP1 (BIND/IntAct) [PMID 15546613, 25609649]; PCBP2 (IntAct) [PMID 25609649]; PCCA (BIND) [PMID 15546613]; PCDHGA7 (BIND) [PMID 15546613]; PCLO (BIND) [PMID 15546613]; PCMT1 (IntAct) [PMID 25609649]; PCMTD1 (IntAct) [PMID 25609649]; PCMTD2 (IntAct) [PMID 25609649]; PCNA (IntAct) [PMID 25609649]; PDCD11 (IntAct) [PMID 25609649]; PDE10A (BIND) [PMID 15546613]; PDGFC (BIND) [PMID 15546613]; PDHB (IntAct) [PMID 25609649]; PDHX (IntAct) [PMID 25609649]; PDIA3 (IntAct) [PMID 25609649]; PDIA6 (IntAct) [PMID 25609649]; PDK3 (IntAct) [PMID 25609649]; PDLIM4 (BIND) [PMID 15546613]; PDS5A (IntAct/BioGRID) [PMID 25609649]; PEG10 (BIND) [PMID 15546613]; PELI2 (BIND) [PMID 15546613]; PELO (IntAct) [PMID 25609649].
JUN interacts with PENK (BIND) [PMID 15546613]; PER2 (BioGRID) [PMID 33961781]; PES1 (IntAct) [PMID 25609649]; PEX19 (BIND) [PMID 15546613]; PFDN5 (BIND) [PMID 15546613]; PFKP (BIND) [PMID 15546613, 16007074]; PFN1 (IntAct) [PMID 25609649]; PGAM1 (IntAct) [PMID 25609649]; PGAM5 (IntAct) [PMID 25609649]; PGAP6 (BIND) [PMID 15546613]; PGK1 (IntAct) [PMID 25609649]; PHAX (IntAct) [PMID 25609649]; PHB1 (IntAct) [PMID 25609649]; PHB2 (IntAct) [PMID 25609649]; PHF21A (IntAct/BioGRID) [PMID 27173435]; PHF6 (IntAct) [PMID 25609649]; PHGDH (IntAct) [PMID 25609649]; PHLDB3 (IntAct/BioGRID) [PMID 27173435]; PHOX2A (BioGRID) [PMID 14506227]; PI4KB (BIND) [PMID 15546613]; PIAS1 (BioGRID/HPRD) [PMID 11867732]; PIAS2 (BioGRID) [PMID 11867732]; PIK3AP1 (BIND) [PMID 15546613, 16007074]; PIK3R1 (IntAct) [PMID 32814053]; PIK3R5 (BIND) [PMID 15546613].
JUN interacts with PIN1 (BIND/BioGRID/HPRD) [PMID 11432833, 15546613, 29225075]; PINK1 (BIND) [PMID 15546613]; PIP (IntAct) [PMID 25609649]; PIP4K2A (IntAct) [PMID 25609649]; PIP5K1A (BIND) [PMID 15546613]; PIP5K1B (BIND) [PMID 15546613]; PISD (BIND) [PMID 15546613]; PKD1 (BIND) [PMID 15546613]; PKD1L1 (BIND) [PMID 15546613]; PKD2 (BIND) [PMID 15546613]; PKM (IntAct) [PMID 25609649]; PLAA (BIND) [PMID 15546613]; PLCB1 (BIND) [PMID 15546613]; PLEKHB1 (BIND) [PMID 15546613, 15806162]; PLEKHO1 (BIND) [PMID 15706351]; PLK1 (IntAct) [PMID 25609649]; PLPP3 (BIND) [PMID 15546613]; PLRG1 (IntAct) [PMID 25609649]; PLS1 (IntAct) [PMID 25609649]; PMAIP1 (BIND) [PMID 15546613]; PML (BioGRID/HPRD) [PMID 9671405, 10620019, 15626733, 16916642]; PMPCB (IntAct) [PMID 25609649]; PMS2 (BIND) [PMID 15546613]; PNKP (BIND) [PMID 15546613]; PNP (BIND) [PMID 15546613].
JUN interacts with POGZ (BIND) [PMID 15546613]; POLA1 (BIND) [PMID 15546613]; POLDIP2 (IntAct) [PMID 25609649]; POLDIP3 (IntAct) [PMID 25609649]; POLR1C (IntAct) [PMID 25609649]; POLR1G (BioGRID) [PMID 34079125]; POLR2A (BIND) [PMID 15899964]; POLR2C (IntAct) [PMID 25609649]; POLR2E (IntAct) [PMID 25609649]; POLR3K (BIND) [PMID 15546613]; POLRMT (IntAct) [PMID 25609649]; POP1 (IntAct) [PMID 25609649]; POP7 (IntAct) [PMID 25609649]; POPDC2 (BIND) [PMID 15546613]; POT1 (BIND) [PMID 15546613]; POTEKP (IntAct) [PMID 25609649]; POU1F1 (BioGRID/HPRD) [PMID 8663380]; POU2F1 (HPRD) [PMID 14522952]; POU4F3 (BIND) [PMID 15546613]; PPA1 (IntAct) [PMID 25609649]; PPAN (IntAct) [PMID 25609649]; PPARA (BIND) [PMID 15546613]; PPARG (BioGRID) [PMID 11877444]; PPIA (BIND/IntAct) [PMID 15546613, 25609649]; PPIAL4A (IntAct) [PMID 25609649].
JUN interacts with PPIB (IntAct) [PMID 25609649]; PPM1G (IntAct) [PMID 25609649]; PPP1CA (IntAct) [PMID 25609649]; PPP1CB (IntAct) [PMID 25609649]; PPP1CC (IntAct) [PMID 25609649]; PPP1R12A (IntAct) [PMID 25609649]; PPP1R12C (IntAct) [PMID 25609649]; PPP1R13B (BIND) [PMID 15546613]; PPP1R13L (BioGRID) [PMID 33961781]; PPP2CA (IntAct) [PMID 25609649]; PPP2R1A (IntAct) [PMID 25609649]; PPP2R2A (IntAct) [PMID 25609649]; PPP2R2B (IntAct/BioGRID) [PMID 19156129, 33961781]; PPP2R2D (IntAct/BioGRID) [PMID 19156129, 28514442, 33961781]; PPP3CA (IntAct/BioGRID) [PMID 17215518, 25609649]; PPP3CB (BioGRID) [PMID 17952113]; PPP4C (BioGRID) [PMID 9837938]; PRCP (BIND) [PMID 15546613, 15806162]; PRDX1 (IntAct) [PMID 25609649]; PRDX2 (IntAct) [PMID 25609649]; PRDX3 (IntAct) [PMID 25609649]; PRDX4 (BIND/IntAct) [PMID 15546613, 25609649]; PRDX6 (IntAct) [PMID 25609649]; PRICKLE4 (BIND) [PMID 15546613]; PRIM2 (IntAct) [PMID 25609649].
JUN interacts with PRKAR2A (IntAct) [PMID 25609649]; PRKCSH (IntAct) [PMID 25609649]; PRKD1 (BioGRID/HPRD) [PMID 11948398, 12628923]; PRKDC (IntAct/BioGRID/HPRD) [PMID 8464713, 25609649]; PRM2 (BioGRID) [PMID 33961781]; PRMT1 (IntAct) [PMID 25609649]; PRMT3 (IntAct) [PMID 25609649]; PRMT5 (IntAct) [PMID 25609649]; PRPF19 (IntAct) [PMID 25609649]; PRPF3 (IntAct) [PMID 25609649]; PRPF31 (IntAct) [PMID 25609649]; PRPF4 (IntAct) [PMID 25609649]; PRPF40A (IntAct) [PMID 25609649]; PRPF6 (IntAct) [PMID 25609649]; PRPF8 (IntAct) [PMID 25609649]; PRPH (IntAct) [PMID 25609649]; PRPS1 (IntAct) [PMID 25609649]; PRPSAP1 (IntAct) [PMID 25609649]; PRPSAP2 (IntAct) [PMID 25609649]; PRR20C (BIND) [PMID 15546613]; PRR20E (BIND) [PMID 15546613]; PRRC2A (IntAct/BioGRID) [PMID 20195357]; PRRC2B (IntAct) [PMID 25609649]; PRSS3 (IntAct) [PMID 25609649]; PRSS8 (BIND) [PMID 15546613].
JUN interacts with PSCA (BIND) [PMID 15546613]; PSEN2 (BIND) [PMID 15546613]; PSIP1 (IntAct) [PMID 25609649]; PSMA2 (IntAct) [PMID 25609649]; PSMA4 (BIND/IntAct) [PMID 15546613, 15688015, 25609649]; PSMA6 (IntAct) [PMID 25609649]; PSMA7 (IntAct) [PMID 25609649]; PSMB1 (IntAct) [PMID 25609649]; PSMB3 (IntAct) [PMID 25609649]; PSMB4 (BIND/IntAct) [PMID 15546613, 25609649]; PSMB5 (IntAct) [PMID 25609649]; PSMB6 (IntAct) [PMID 25609649]; PSMC1 (IntAct) [PMID 25609649]; PSMC2 (IntAct) [PMID 25609649]; PSMC3 (IntAct) [PMID 25609649]; PSMC4 (BIND/IntAct) [PMID 15546613, 25609649]; PSMC5 (IntAct) [PMID 25609649]; PSMC6 (IntAct) [PMID 25609649]; PSMD1 (IntAct) [PMID 25609649]; PSMD11 (IntAct) [PMID 25609649]; PSMD12 (IntAct) [PMID 25609649]; PSMD13 (IntAct) [PMID 25609649]; PSMD14 (IntAct) [PMID 25609649]; PSMD2 (IntAct) [PMID 25609649]; PSMD3 (IntAct) [PMID 25609649].